brush
Homo sapiens, Harmonizome dataset GeneRIF Biological Term Annotations

Set type: biological term
Association: gene-biological term associations from literature-supported statements describing functions of genes
Measurement: association by literature curation

Genes (34):
ABCG2, AMY2A, ANXA2, APOA1, ATP1A1, CAB39, CALB2, CAMK2G, CDHR2, CDHR5, CDKN2A, CFTR, DNAAF1, EZR, HOXB7, IFNG, IGF2BP3, MAPK1, MAPK3, MAPT, MYLK, MYO1A, NEK2, NPC1L1, RAP2A,
RAPGEF3, RAPGEF4, SFRP4, SLC22A5, SLC3A1, STK11, STK26, STRADA, TMPRSS15
